intestinal epithelial cell development
Mus musculus, Gene Ontology annotations

The process whose specific outcome is the progression of a columnar/cuboidal epithelial cell of the intestine over time, from its formation to the mature structure.

Identifier: GO:0060576
Parent terms: is a columnar/cuboidal epithelial cell development; part of intestinal epithelial cell differentiation
Child terms with annotated genes: intestinal epithelial cell maturation (3)
Aspect: biological process
Evidence codes: IDA direct assay; IEA electronic annotation; IEP expression pattern; IGI genetic interaction; IMP mutant phenotype; ISO sequence orthology

Genes annotated directly (16):
- Spdef (SAM pointed domain containing ets transcription factor): acts upstream of or within, IMP (occurs in large intestine epithelium; results in development of goblet cell) PMID:19549527; IMP (occurs in large intestine epithelium; results in development of paneth cell) PMID:19549527; IMP (occurs in small intestine epithelium; results in development of goblet cell) PMID:19549527; IMP (occurs in small intestine epithelium; results in development of paneth cell) PMID:19549527
- Cdh1 (cadherin 1): acts upstream of or within, IMP PMID:22766025
- C1galt1 (core 1 synthase, glycoprotein-N-acetylgalactosamine 3-beta-galactosyltransferase, 1): acts upstream of or within, IMP PMID:21383503
- Klf5 (Kruppel-like transcription factor 5): acts upstream of or within, IMP PMID:23266329
- Nkx3-2 (NK3 homeobox 2): acts upstream of or within, IGI with Dicer1 (occurs in intestine) PMID:21307095
- Yipf6 (Yip1 domain family, member 6): acts upstream of or within, IMP PMID:22802641
- Mir203 (microRNA 203): acts upstream of or within, IDA (occurs in stomach; results in development of mesenchymal stem cell) PMID:21307095
- Gsdmc2 (gasdermin C2): involved in, IEP PMID:17350798
- Src (src proto-oncogene, non-receptor tyrosine kinase): involved in, IDA PMID:25731159; IEA; ISO
- Yap1 (yes-associated protein 1): involved in, IDA PMID:25731159
- Mir7-1 (microRNA 7-1): acts upstream of or within, IDA (occurs in stomach; results in development of mesenchymal stem cell) PMID:21307095
- Tigar (Trp53 induced glycolysis regulatory phosphatase): acts upstream of or within, IMP PMID:23726973
- Mir7-2 (microRNA 7-2): acts upstream of or within, IDA (occurs in stomach; results in development of mesenchymal stem cell) PMID:21307095
- Il6st (interleukin 6 signal transducer): involved in, IDA PMID:25731159; IEA; ISO
- Prdm1 (PR domain containing 1, with ZNF domain): acts upstream of or within, IMP PMID:21670299
- Dicer1 (dicer 1, ribonuclease type III): acts upstream of or within, IGI with Nkx3-2 (occurs in intestine) PMID:21307095

Further genes annotated to more specific terms (3):
Tmigd1, Hif1a, Hoxa5
